GO term: beta-catenin destruction complex disassembly
Species: Homo sapiens
Database: Gene Ontology annotations
Description: The disaggregation of a beta-catenin destruction complex into its constituent components.
Identifier: GO:1904886
Synonyms: APC-Axin-1-beta-catenin complex disassembly; Axin-APC-beta-catenin-GSK3B complex disassembly; BDC disassembly; beta-catenin degradation complex disassembly; dissociation of beta-catenin degradation complex
Parent terms: is a protein-containing complex disassembly; part of canonical Wnt signaling pathway
Aspect: biological process
Evidence codes: IDA direct assay

Genes annotated directly (1):
- SMAD7 (SMAD family member 7): involved in, IDA PMID:18593713
